18410693-TableS13
Homo sapiens, Harmonizome dataset GeneSigDB Published Gene Signatures

Study: PMID:18410693
Link: http://genesigdb.org/genesigdb/signaturedetail.jsp?signatureId=18410693-TableS13
Set type: PubMedID
Association: gene-PubMedID associations by PubMedID of publication reporting gene signature
Measurement: association by data aggregation

Genes (69):
HLA-DMA, VPREB3, FXYD2, HLA-DRB5, SELENOW, PRKCQ, HLA-DRA, NHERF1, HLA-DMB, MEF2C, EBF1, IGHM, CD74, PIK3AP1, GNAQ, NBR1, OCIAD2, CD79A, BTK, UBASH3A, SNX2, LRRC8C, CD79B, CD3D, CD19,
INSR, CD24P4, SH2D1A, POU2AF1, USP20, TRBC2, RAB32, TFDP2, WASHC4, HLA-DPB1, MAL, KCTD1, SYVN1, SLC60A2, BIN2, TRAT1, CD7, SYNE3, TCL1A, CDK9, BLNK, HMGCR, NUCB2, TRAK1, REEP5,
INPP5D, TSPAN14, BCL11B, PLCG2, LCK, SLIT1, CD3E, TESPA1, HLA-DRB1, TCF7, HLA-DRB4, CSRP2, CD47, PTPN7, HMGCS1, IL23A, LAT, PAX5, HLA-DPA1
